# GO0032410 negative regulation of transporter activity

Organism: Homo sapiens
Source: miEAA, miRWalk GO mature

microRNAs (16):
- hsa-miR-192-5p
- hsa-miR-1914-5p
- hsa-miR-153-3p
- hsa-miR-221-3p
- hsa-miR-196a-5p
- hsa-miR-26b-5p
- hsa-miR-760
- hsa-miR-15b-5p
- hsa-miR-378a-3p
- hsa-miR-26a-5p
- hsa-miR-615-3p
- hsa-miR-7-5p
- hsa-miR-30a-5p
- hsa-miR-23b-3p
- hsa-let-7a-5p
- hsa-miR-31-5p
